RNA5S4 (Homo sapiens): relations recorded in curated interaction databases

RNA5S4 interacts with TRIM25 (BioGRID) [PMID 29117863].